Organism: Homo sapiens
Source: Gene Ontology annotations
Aspect: biological process
Evidence codes: IEA electronic annotation; TAS traceable author statement

Genes annotated directly (4):
- GPHN (gephyrin): involved in, IEA
- MOCOS (molybdenum cofactor sulfurase): involved in, TAS; IEA
- MOCS1 (molybdenum cofactor synthesis 1): involved in, IEA
- MOCS2 (molybdenum cofactor synthesis 2): involved in, TAS; IEA

Further genes annotated to more specific terms (2):
- MOCS3 (molybdenum cofactor synthesis 3)
- NFS1 (NFS1 cysteine desulfurase)

GO term: molybdopterin cofactor biosynthetic process
The chemical reactions and pathways resulting in the formation of the molybdopterin cofactor (Moco), essential for the catalytic activity of some enzymes, e.g. sulfite oxidase, xanthine dehydrogenase, and aldehyde oxidase. The cofactor consists of a mononuclear molybdenum (Mo-molybdopterin) or tungsten ion (W-molybdopterin) coordinated by one or two molybdopterin ligands.
Identifier: GO:0032324
Synonyms: molybdopterin cofactor anabolism; molybdopterin cofactor synthesis
Parent terms: is a molybdopterin cofactor metabolic process; is a organophosphate biosynthetic process
Child terms with annotated genes: Mo-molybdopterin cofactor biosynthetic process (6)
